Gene set: Autoimmune lymphoproliferative syndrome
Species: Homo sapiens
Database: Enrichr library Rare Diseases GeneRIF ARCHS4 Predictions
Set type: genes associated with a disease
Resource: https://www.ncbi.nlm.nih.gov/gene/about-generif

Genes (200):
ABTB1 ADAM8 ADCY7 ADGRE2 ADGRE5 AKNA ALOX5 AOAH APBB1IP APOBR ARAP1 ARHGAP25 ARHGAP27 ARHGAP30 ARHGAP4 ARHGAP45 ARHGAP9 ARHGEF1 ARRB2 B2M BCL3 BTN3A1 BTN3A3 C5AR1 CARD11
CASP4 CCDC88B CCR1 CD37 CD3E CD4 CD48 CD53 CDC42SE1 CFP CORO1A CSF2RB CSK CTSS CYTH1 CYTH4 CYTIP DEF6 DENND1C DOCK2 DOCK8 DOK3 DPEP2 EFHD2 EHBP1L1
EHD1 ELF4 ETS1 EVI2B FERMT3 FGD3 FGR FMNL1 FNBP1 GBP2 GMIP GPSM3 GRK2 GRK6 HCK HCLS1 HLA-A HLA-B HLA-C HLA-E ICAM3 IKZF1 IL10RA IL16 IL17RA
IL2RG IL4R IL6R INPP5D IRF1 IRF5 IRF9 ISG20 ITGAL ITGAX JAK3 KLF13 LAPTM5 LCP1 LCP2 LGALS9 LILRA6 LILRB1 LILRB2 LILRB3 LITAF LPXN LRRC25 LSP1 LYN
MAN2B1 MAP4K1 MOB3A MPEG1 MX2 MYD88 MYO1F MYO1G MYO9B NADK NBEAL2 NCF1 NCF1B NCF1C NCF2 NCF4 NCKAP1L NFAM1 NFKB2 NLRC5 NOD2 OAS2 OSCAR PARP14 PARVG
PIK3AP1 PIK3CD PIK3R5 PILRA PLCB2 PLEKHO2 PPM1M PPP1R18 PRKCD PRKCH PSD4 PSTPIP1 PTAFR PTK2B PTPN6 PTPRC RAC2 RASAL3 RASSF5 RELB RHOG RIN3 RNF149 RNF19B RPS6KA1
RUNX3 SAMSN1 SASH3 SBNO2 SECTM1 SELPLG SH3BP1 SIGLEC9 SIPA1 SLC15A3 SMAP2 SP110 SP140 SPI1 SQOR STAT5A STAT6 STK10 STK4 STX11 STXBP2 SUN2 TAGAP TAP1 TBC1D10C
TCIRG1 TEP1 TFEB TGFB1 THEMIS2 TLR2 TLR8 TMC6 TMC8 TNFAIP8 TNFRSF14 TNFRSF1B TNIP1 TRAF1 TRAF3IP3 TRIM22 TRIM25 TYK2 TYMP VASP VAV1 VSIR WAS WIPF1 ZDHHC18
